regulation of synaptic transmission, cholinergic (GO:0032222)
Caenorhabditis elegans, WormEnrichr library GO Biological Process AutoRIF Predicted zscore

Set type: genes predicted for the term from their co-expression with genes already linked to it

Genes (200):
abts-3, acy-1, acy-2, aex-3, amt-3, apt-9, arcp-1, B0198.3, bug-1, C03H5.6, C26D10.6, C29H12.6, cab-1, cah-2, cah-6, camt-1, ccb-1, cdka-1, ceh-24, cest-19, cfi-1, cha-1, che-12, cho-1, cka-2,
ckr-2, clh-2, clip-1, cmk-1, cpna-5, daf-37, daf-5, dgk-1, dgk-5, DH11.5, dmsr-8, dop-2, dop-5, dyn-1, eat-4, egl-10, egl-2, egl-21, egl-8, exc-7, exp-2, F10E7.9, F19C6.3, F21D12.3, F28E10.1,
F32B5.7, F54C9.7, F54E4.3, F54G2.1, flp-1, fmil-1, frm-3, frm-8, frpr-9, gar-2, gbb-1, gbb-2, glb-25, glc-3, glr-5, gpa-7, gpcp-1, gpr-158, H01G02.3, H10E21.5, H11E01.3, hif-1, ida-1, ilcr-1, inx-1,
jip-1, jnk-1, jph-1, K02F2.5, K05F1.6, K09F5.6, kcnl-1, kcnl-3, kin-1, kin-2, kvs-3, lad-2, lec-3, lev-10, lgc-39, lgc-56, lge-1, lim-4, lim-9, lin-14, madd-4, mapk-15, marc-5, max-1, mec-1,
mfsd-6, mgl-3, mig-39, mpz-1, nca-2, ncx-4, nep-11, nep-21, nep-26, nhr-1, nlr-1, npr-16, npr-2, nrsn-1, nrx-1, nssp-70, olrn-1, pde-1, pde-3, pde-4, pdfr-1, pghm-1, pitp-1, plc-1, pll-1,
plx-2, prhg-1, ptl-1, ptp-1, ptp-3, qui-1, rab-3, rbf-1, rgs-6, rhgf-1, rimb-1, rpy-1, sad-1, sbt-1, seb-3, shl-1, shw-1, sipa-1, slo-1, slo-2, snt-4, sol-1, srsy-2, sto-2, sul-2,
syd-1, syg-1, T12A7.2, T28D6.4, T28D6.5, tag-180, tax-6, tba-5, tbc-16, tbc-8, tom-1, tpa-1, trk-1, trp-2, twk-17, twk-2, tyra-3, ubc-17, unc-1, unc-10, unc-103, unc-104, unc-13, unc-14, unc-16,
unc-18, unc-2, unc-36, unc-41, unc-43, unc-53, unc-58, unc-7, unc-73, unc-77, unc-79, unc-80, unc-9, VM106R.1, W05H12.1, Y43F8C.3, Y54G2A.26, Y64G10A.7, Y73F8A.5, Y9C2UA.1, zag-1, ZC581.9, zfh-2, ZK265.7, ZK287.1
